Organism: Homo sapiens
Source: Harmonizome dataset Pathway Commons Protein-Protein Interactions
Set type: interacting protein
Association: protein-protein associations from low-throughput or high-throughput protein-protein interaction data
Measurement: association by data aggregation

Genes (176):
ABI1, ABI2, AKT1, AKT2, AKT3, AXL, B2M, BAIAP2, BCR, BRK1, BTC, BTK, CD19, CD247, CD28, CD3D, CD3E, CD3G, CD4, CD80, CD8A, CD8B, CDC37, CDC42, CEP43,
CNTRL, CPSF6, CTLA4, CUX1, CYFIP2, ECE2, EGF, EGFR, ERBB2, ERBB3, ERBB4, EREG, FCGR1A, FCGR2A, FCGR3A, FGF1, FGF10, FGF16, FGF17, FGF18, FGF19, FGF2, FGF20, FGF22, FGF23,
FGF3, FGF4, FGF5, FGF6, FGF7, FGF8, FGF9, FGFR1, FGFR1OP2, FGFR2, FGFR3, FGFR4, FRS2, GAB1, GAB2, GNB1, GNB2, GNB3, GNB4, GNB5, GNG10, GNG11, GNG12, GNG13, GNG2,
GNG3, GNG4, GNG5, GNG7, GNG8, GNGT1, GNGT2, GRAP2, GRB2, HBEGF, HLA-A, HLA-DRA, HLA-DRB1, HLA-E, HSP90AA1, IGHG1, IGHG2, IGHG3, IGHG4, IGKC, IGKV1-5, IGKV4-1, IGLC1, IGLC2, IGLC3,
IGLC6, IRS1, IRS2, ITK, KDR, KIT, KITLG, KL, KLB, KLRC2, KLRD1, KLRK1, LAT, LAT2, LCK, LCP2, LRRFIP1, LYN, MARCHF1, MARCHF8, MYO18A, NCKAP1, NRG1, NRG2, NRG3,
NRG4, PARP1, PDGFA, PDGFB, PDGFRA, PDGFRB, PDPK1, PIK3AP1, PIK3C3, PIK3CA, PIK3CB, PIK3CD, PIK3CG, PIK3R1, PIK3R2, PIK3R3, PIK3R5, PIK3R6, PIP5K1A, PIP5K1B, PIP5K1C, PLCG1, PLCG2, PRKCQ, PTPN11,
RAC1, RHOA, SH2D2A, SHC1, SOS1, SRC, STK39, SYK, TAF1, TEC, TRAT1, TREM2, TRIM24, TXK, TYROBP, UBC, VAV1, VAV2, VAV3, VEGFA, WASF1, WASF2, WASF3, YES1, ZAP70,
ZMYM2

Gene list: CD86
CD86 molecule. This gene encodes a type I membrane protein that is a member of the immunoglobulin superfamily. This protein is expressed by antigen-presenting cells, and it is the ligand for two proteins at the cell surface of T cells, CD28 antigen and cytotoxic T-lymphocyte-associated protein 4. Binding of this protein with CD28 antigen is a costimulatory signal for activation of the T-cell. Binding of this protein with cytotoxic T-lymphocyte-associated protein 4 negatively regulates T-cell activation and diminishes the immune response. Alternative splicing results in several transcript variants encoding different isoforms.[provided by RefSeq, May 2011] (NCBI Entrez Gene Database, 942)
Link: http://www.ncbi.nlm.nih.gov/gene/942
